regulation of protein autophosphorylation (GO:0031952)
Homo sapiens, miEAA, GO Annotations indirect mature

microRNAs (96):
hsa-miR-4330, hsa-miR-3190-5p, hsa-miR-939-5p, hsa-miR-769-5p, hsa-miR-224-3p, hsa-miR-4775, hsa-miR-6785-5p, hsa-miR-30c-2-3p, hsa-miR-200a-3p, hsa-miR-5787, hsa-miR-196a-5p, hsa-miR-615-3p, hsa-miR-548am-3p, hsa-miR-3934-3p, hsa-miR-10b-3p, hsa-miR-3150a-3p, hsa-miR-3689b-3p, hsa-let-7b-5p, hsa-miR-6799-5p, hsa-miR-6771-3p, hsa-miR-19a-3p, hsa-miR-548aq-3p, hsa-miR-548j-3p, hsa-miR-548x-3p, hsa-miR-4786-5p,
hsa-miR-30b-3p, hsa-miR-4505, hsa-miR-1224-3p, hsa-miR-3913-5p, hsa-miR-548aw, hsa-miR-7106-5p, hsa-miR-30c-1-3p, hsa-miR-522-3p, hsa-miR-450a-1-3p, hsa-miR-1343-5p, hsa-miR-6788-5p, hsa-miR-548c-3p, hsa-miR-548aj-5p, hsa-miR-6883-5p, hsa-miR-4698, hsa-miR-4728-5p, hsa-miR-653-5p, hsa-miR-19b-3p, hsa-miR-6825-5p, hsa-miR-548f-5p, hsa-miR-92a-3p, hsa-miR-383-3p, hsa-miR-3689a-3p, hsa-miR-455-3p, hsa-miR-590-3p,
hsa-miR-548s, hsa-miR-1273h-5p, hsa-miR-6779-5p, hsa-miR-6513-5p, hsa-miR-6849-3p, hsa-miR-3122, hsa-miR-7977, hsa-miR-4433a-3p, hsa-miR-6780a-5p, hsa-miR-8089, hsa-miR-6864-3p, hsa-miR-8061, hsa-miR-5582-3p, hsa-miR-548ah-3p, hsa-miR-510-3p, hsa-miR-568, hsa-miR-4731-5p, hsa-miR-6763-5p, hsa-miR-548aj-3p, hsa-miR-887-5p, hsa-miR-4781-3p, hsa-miR-93-5p, hsa-miR-141-3p, hsa-miR-4760-5p, hsa-miR-1468-3p,
hsa-miR-149-3p, hsa-miR-548g-5p, hsa-miR-6757-3p, hsa-miR-125b-5p, hsa-miR-128-3p, hsa-miR-4700-5p, hsa-miR-17-5p, hsa-miR-488-3p, hsa-miR-6730-5p, hsa-miR-3672, hsa-miR-4667-5p, hsa-miR-5681a, hsa-miR-181a-5p, hsa-miR-3689c, hsa-miR-548x-5p, hsa-miR-577, hsa-miR-3926, hsa-miR-548ae-3p, hsa-miR-3175, hsa-miR-1183, hsa-miR-331-3p
